# phosphoglycolate phosphatase activity

Organism: Caenorhabditis elegans
Source: Gene Ontology annotations
Aspect: molecular function
Evidence codes: IBA biological aspect of ancestor

Catalysis of the reaction: 2-phosphoglycolate + H2O = glycolate + phosphate.

Genes annotated directly (2):
- F45E1.4 (Phosphoglycolate phosphatase): enables, IBA
- nanp-1 (Phosphoglycolate phosphatase): enables, IBA

Identifier: GO:0008967
Parent terms: is a phosphatase activity
